Bowing of the arm
Homo sapiens, Human Phenotype Ontology gene annotations

A bending or abnormal curvature affecting a long bone of the arm.

Identifier: HP:0006488
Synonyms: Bending of the arm
Parent terms: is a Abnormality of the upper limb; is a Bowing of the long bones
Child terms with annotated genes: Bowed humerus (10); Bowed forearm bones (38)

Genes with this phenotype in their diseases (6):
- FLNA (filamin A): Melnick-Needles syndrome (OMIM:309350, 1/1)
- KDELR2 (KDEL endoplasmic reticulum protein retention receptor 2): osteogenesis imperfecta, type 21 (OMIM:619131, 3/6)
- MBTPS2 (membrane bound transcription factor peptidase, site 2): osteogenesis imperfecta, type 19 (OMIM:301014, 7/8)
- SERPINF1 (serpin family F member 1): osteogenesis imperfecta type 6 (OMIM:613982, 4/4)
- SP7 (Sp7 transcription factor): osteogenesis imperfecta type 12 (OMIM:613849, 1/1)
- TRIP11 (thyroid hormone receptor interactor 11): achondrogenesis type IA (OMIM:200600, 1/1)

Further genes annotated to more specific terms (41):
- B2M (beta-2-microglobulin)
- B3GALT6 (beta-1,3-galactosyltransferase 6)
- CCN2 (cellular communication network factor 2)
- CHST3 (carbohydrate sulfotransferase 3)
- CILK1 (ciliogenesis associated kinase 1)
- COL11A1 (collagen type XI alpha 1 chain)
- COL2A1 (collagen type II alpha 1 chain)
- FGF23 (fibroblast growth factor 23)
- FGFR2 (fibroblast growth factor receptor 2)
- FGFR3 (fibroblast growth factor receptor 3)
- FLNB (filamin B)
- GDF5 (growth differentiation factor 5)
- GLI3 (GLI family zinc finger 3)
- GNPNAT1 (glucosamine-phosphate N-acetyltransferase 1)
- HOXA11 (homeobox A11)
- IFT43 (intraflagellar transport 43)
- IHH (Indian hedgehog signaling molecule)
- KIAA0753 (KIAA0753)
- LAMA5 (laminin subunit alpha 5)
- LBR (lamin B receptor)
- MMP13 (matrix metallopeptidase 13)
- NPR2 (natriuretic peptide receptor 2)
- P3H1 (prolyl 3-hydroxylase 1)
- PCNT (pericentrin)
- POR (cytochrome p450 oxidoreductase)
- PRKG2 (protein kinase cGMP-dependent 2)
- RBM8A (RNA binding motif protein 8A)
- RECQL4 (RecQ like helicase 4)
- RIPK4 (receptor interacting serine/threonine kinase 4)
- RNU4ATAC (RNA, U4atac small nuclear)
- ROR2 (ROR family WNT receptor 2)
- RSPO2 (R-spondin 2)
- SCARF2 (scavenger receptor class F member 2)
- SHOX (SHOX homeobox)
- SLC26A2 (solute carrier family 26 member 2)
- SPARC (secreted protein acidic and cysteine rich)
- TBX5 (T-box transcription factor 5)
- TMEM67 (transmembrane protein 67)
- TRPV4 (transient receptor potential cation channel subfamily V member 4)
- VPS35L (VPS35 endosomal protein sorting factor like)
- WNT7A (Wnt family member 7A)
